Tubulin (TUB)
Therapeutic Target Database, successful target

Synonyms: Human tubulin
Function: Tubulin is the major constituent of microtubules. It binds two moles of GTP, one at an exchangeable site on the beta chain and one at a non-exchangeable site on the alpha chain. TUBB3 plays a critical role in proper axon guidance and mantainance.

Drugs by highest clinical status
Approved: Vinorelbine (inhibitor); Cabazitaxel (inhibitor); Colchicine (binder); Eribulin (inhibitor); Docetaxel (inhibitor); Ixabepilone (stablizer)
Phase 3: Epothilon (stablizer)
Phase 2: BMS-188797 (inhibitor); Indibulin (stablizer); Soblidotin (modulator); BMS-184476 (inhibitor); BMS-275183 (inhibitor); CRYPTOPHYCIN 52 (inhibitor); Milataxel (inhibitor); DOLASTATIN-10 (inhibitor)
Phase 1/2: BAL-101553 (inhibitor)
Phase 1: SDZ-LAV-694 (inhibitor); E 7974 (inhibitor)
Discontinued in Phase 3: Epothilone B (inhibitor); Larotaxel (inhibitor)
Discontinued in Phase 2: ERBULOZOLE (modulator); Cryptophycin (inducer); ATX-201 (inhibitor); RHIZOXIN (inhibitor)
Discontinued in Phase 1: TALTOBULIN (inhibitor); Discodermolide (modulator); FCE-28161 (modulator); ABJ-879 (modulator)
Preclinical: ABI-013
Terminated: 21-AMINOEPOTHILONE B (inhibitor)
Investigative: AL-309 (modulator); WR85915 (inhibitor); Eleutherobin (inducer); AL-209 (modulator); Sarcodictyin A (inducer); 2-m-Tolyl-1H-[1,8]naphthyridin-4-one (inhibitor); 2-(4-Methoxy-phenyl)-1H-indole-3-carbaldehyde (inhibitor); 2-Naphthalen-2-yl-1H-[1,8]naphthyridin-4-one (inhibitor); GNF-PF-117 (inhibitor); 2-Methoxy-5-(3,4,5-trimethoxy-phenoxy)-phenol (inhibitor); CENTAUREIDIN (inhibitor); MYOSEVERIN (inhibitor); NSC-106970 (inhibitor); PHENSTATIN (inhibitor); Isopropyl 3-(phenylthio)-1H-indole-2-carboxylate (inhibitor); NSC-679036 (inhibitor); 2-Naphthalen-1-yl-1H-[1,8]naphthyridin-4-one (inhibitor); 6-Methyl-2-m-tolyl-1H-[1,8]naphthyridin-4-one (inhibitor); 2-Methoxy-5-(3,4,5-trimethoxy-benzyl)-phenol (inhibitor); COMBETASTATIN (inhibitor); 2-Methoxy-5-(5,6,7-trimethoxy-indan-1-yl)-phenol (inhibitor); 5-Methyl-2-m-tolyl-1H-[1,8]naphthyridin-4-one (inhibitor); 5,7-Dimethyl-2-m-tolyl-1H-[1,8]naphthyridin-4-one (inhibitor); 2-(3-Chloro-phenyl)-1H-[1,8]naphthyridin-4-one (inhibitor); MR-22388 (inhibitor); NSC-664171 (inhibitor); 7-Methyl-2-m-tolyl-1H-[1,8]naphthyridin-4-one (inhibitor); COLCHINOL (inhibitor); 2-Furan-2-yl-7-methyl-1H-[1,8]naphthyridin-4-one (inhibitor); Thiocolchicine (inhibitor)
